Organism: Homo sapiens
Source: Probes & Drugs

Targets (10):
- AKT1 (AKT serine/threonine kinase 1): covalent
- AURKA (aurora kinase A): covalent
- CDK2 (cyclin dependent kinase 2): covalent
- CYA: covalent; biochemical pActivity 6.52
- GSK3B (glycogen synthase kinase 3 beta): covalent
- IKBKB (inhibitor of nuclear factor kappa B kinase subunit beta): covalent
- LCK (LCK proto-oncogene, Src family tyrosine kinase): covalent
- LEF: cellular pActivity 7.92
- MAP3K7 (mitogen-activated protein kinase kinase kinase 7): covalent
- MAPK14 (mitogen-activated protein kinase 14): covalent

Compound: PD135355
